# negative regulation of cellular component organization

Organism: Gallus gallus
Source: Gene Ontology annotations
Aspect: biological process
Further genes annotated only to more specific terms: 358
Evidence codes: IEA electronic annotation

Any process that stops, prevents, or reduces the frequency, rate or extent of a process involved in the formation, arrangement of constituent parts, or disassembly of cell structures, including the plasma membrane and any external encapsulating structures such as the cell wall and cell envelope.

Genes annotated directly (1):
- PTEN (phosphatase and tensin homolog): involved in, IEA

Identifier: GO:0051129
Synonyms: down regulation of cell organization; down-regulation of cell organization; downregulation of cell organization
Parent terms: is a negative regulation of cellular process; is a regulation of cellular component organization
Regulates: negatively regulates cellular component organization
Child terms with annotated genes: negative regulation of organelle organization (203); negative regulation of very-low-density lipoprotein particle remodeling (3); negative regulation of protein-containing complex assembly (81); negative regulation of cell projection organization (60); negative regulation of syncytium formation by plasma membrane fusion (3); negative regulation of plasma lipoprotein oxidation (1); negative regulation of protein-containing complex disassembly (52); negative regulation of endocytosis (26); negative regulation of inclusion body assembly (7); negative regulation of cell-substrate junction organization (13); negative regulation of cell junction assembly (18); negative regulation of supramolecular fiber organization (89); negative regulation of extracellular matrix organization (8); negative regulation of adherens junction organization (1); negative regulation of fusion of virus membrane with host plasma membrane (1); negative regulation of t-circle formation (2); negative regulation of chromatin organization (7); negative regulation of synapse organization (4); negative regulation of barbed-end actin filament capping (3)
